Organism: Homo sapiens
Source: Rat Genome Database Pathway Ontology annotations
Evidence codes: IEA electronic annotation

Genes annotated directly: IEA from KEGG (18):
- GLYCTK (glycerate kinase)
- HAO1 (hydroxyacid oxidase 1)
- GRHPR (glyoxylate and hydroxypyruvate reductase)
- ACAT1 (acetyl-CoA acetyltransferase 1)
- MMUT (methylmalonyl-CoA mutase)
- PCCA (propionyl-CoA carboxylase subunit alpha)
- PGP (phosphoglycolate phosphatase)
- MCEE (methylmalonyl-CoA epimerase)
- HYI (hydroxypyruvate isomerase (putative))
- PCCB (propionyl-CoA carboxylase subunit beta)
- ACAT2 (acetyl-CoA acetyltransferase 2)
- ACO2 (aconitase 2)
- CS (citrate synthase)
- MDH1 (malate dehydrogenase 1)
- HAO2 (hydroxyacid oxidase 2)
- ACO1 (aconitase 1)
- AFMID (arylformamidase)
- MDH2 (malate dehydrogenase 2)

Further genes annotated to more specific terms (3):
- GLO1 (glyoxalase I)
- LDHD (lactate dehydrogenase D)
- HAGH (hydroxyacylglutathione hydrolase)

Pathway: glyoxylate and dicarboxylate metabolic pathway
Those metabolic reactions involved in the synthesis, utilization and/or degradation of glyoxylate and dicarboxylate, as depicted in the KEGG diagram.
Identifier: PW:0000063
Parent terms: is a carbohydrate metabolic pathway
Child terms with annotated genes: glyoxalase metabolic pathway (3)
